positive regulation of extracellular matrix constituent secretion
Canis lupus familiaris, Gene Ontology annotations

Any process that increases the rate, frequency, or extent of the controlled release of molecules that form the extracellular matrix, including carbohydrates and glycoproteins by a cell or a group of cells.

Identifier: GO:0003331
Parent terms: is a regulation of extracellular matrix constituent secretion; is a positive regulation of extracellular matrix organization; is a positive regulation of secretion by cell
Regulates: positively regulates extracellular matrix constituent secretion
Aspect: biological process
Evidence codes: IBA biological aspect of ancestor

Genes annotated directly (1):
- A0A8I3MLP2: involved in, IBA
